FOXJ1 (forkhead box J1)
Homo sapiens, ChEA3 tissue library, retina

Content: genes co-expressed with the factor in samples of this tissue

Co-expressed genes (300):
ATP5F1A, IMPDH1, CYTH1, COBL, HDAC5, GUK1, REEP2, MOAP1, FHOD3, AANAT, C15orf61, LHFPL4, TMCC2, CCDC92B, KIAA1614, SAMD11, LLGL2, RAX2, LAPTM4B, KIF1A, PPA1, DOC2B, IGSF21, SERF1B, GNAT2,
DUSP26, NRL, RPP25, KCNH2, DCLK3, PGA5, JPH3, PSD, AMPH, HS3ST3B1, ACSL6, AIPL1, SEPTIN4, PLCH2, ZNF516, C1QL3, TECPR1, CACNA1G, CEP192, PDE6B, NSF, GABRR2, SCAMP5, GUCY2D, HPCA,
KCNV2, SERF1A, LPCAT1, CACNB2, CASKIN1, NME1, NTSR1, TULP1, FRMPD2, CPLX3, SYP, RASD1, GLB1L2, MAK, LRIT1, CA2, PIGH, SLC1A2, STX3, ANO2, ATP6V1B2, LNP1, KLHL8, CTD-2666L21.1, UNC119,
NPTX1, SVOP, SYNGR1, MAPK4, MXRA7, ACOX1, NEURL1, RS1, LGALSL, SEC11C, TOMM70, RGS9BP, DYM, SAMD7, SLC6A6, SCAMP1, PLAAT1, RD3, GJD2, JAM3, SLC34A1, LRRC24, DNAJC6, TSPAN3, PPP2R2B,
PPM1H, RTN4RL1, KLHL11, ANKH, NTNG2, CPE, CLCN4, ALDOC, FAM149A, NEIL2, PTPRU, FMN1, FRMPD1, SLC22A17, TMEM237, CCDC177, CIPC, PLEKHB1, PDE6C, JAKMIP1, RASSF2, PROM1, RRH, BBS4, ROM1,
SLC39A5, MAPK8IP1, PCP2, BICDL1, SPCS1, CRY2, GUCA1A, ATP8A2, PRPH2, ROGDI, IMPG2, AMIGO1, NDUFV2, LRRC8B, RAP1GDS1, CACNA2D4, ABCG1, SLC25A22, ELOVL4, SH3GL2, PANK4, GUCA1B, HS6ST1, GPR137B, FRMPD2B,
PTPRN, DHRS7, NXNL1, ZFR2, ARHGAP42, CAMK2B, PELI2, SV2B, R3HCC1, GRK1, GPR160, DISC1, SELENOK, LHFPL3, PLPP7, RNF157, PPP1R3F, CDIPTOSP, RASL10B, GNAT1, SEZ6, NRN1L, VPS37A, OSBP2, ATP1A3,
DDC, NGRN, CPLX4, MYO3B, SYT1, RP5-1187M17.10, MYL4, CRX, CNKSR2, GUCA1C, VOPP1, GABRB3, ZDHHC2, DGKE, TNRC6C, SLC24A4, SYNDIG1L, PNMA8B, NECAP1, USH1C, ENO2, MTNAP1, BBS7, USH2A, AGT,
GPR162, AP3M2, ZSCAN18, BSPRY, TULP4, RGS9, ELFN1, LIX1, NAPB, RASGRF2, AMER3, TMED4, RIMS2, GNB5, SERPINI1, USP2, DSCAML1, SERINC4, ARL13B, KAT5, MADD, URI1, NDRG3, CNNM4, CABP4,
REEP6, WIF1, ADD1, PHLPP2, BHLHE23, B4GAT1, CAMSAP1, DPF3, LRTM1, RP1L1, TAFA3, GLS2, RHPN2, ZPBP, SLC12A5, ABCA4, LRIT3, TRAJ46, LBHD1, LMTK2, PCDHAC2, FAM234B, GABARAPL1, CFC1, MYNN,
RDH12, DLG4, SYNPR, TRAJ45, GDF10, PACSIN1, PODXL2, MREG, GSKIP, OR3A2, TRAJ39, APBB1, FABP12, CNGA1, ARR3, WDR20, GRTP1, GET1, TMEM221, NGFR, GAL3ST3, SPEF1, GRK7, AQP4, RBP3,
TRAJ28, GNAZ, CAMKK1, SCAPER, UNC13B, IMPG1, PRR35, AC004076.9, DRD1, SETD3, TTC3P1, MEF2C, ARSG, PGBD5, CKMT1B, ARL3, HPCAL4, ARL4D, KCNJ14, RP11-529A4.12, C3orf18, CLSTN1, IQGAP2, TMEM132C, LMTK1
